Organism: Mus musculus
Source: Gene Ontology annotations
Aspect: biological process
Evidence codes: IMP mutant phenotype

Genes annotated directly (4):
- Ska3 (spindle and kinetochore associated complex subunit 3): involved in, IMP PMID:22336914
- Mos (Mos proto-oncogene, serine/threonine kinase): involved in, IMP (happens during female meiosis I) PMID:8692939
- Ska1 (spindle and kinetochore associated complex subunit 1): involved in, IMP PMID:22336914
- Ska2 (spindle and kinetochore associated complex subunit 2): involved in, IMP PMID:22336914

GO term: establishment of meiotic spindle orientation
Any process that set the alignment of meiotic spindle relative to other cellular structures.
Identifier: GO:0051296
Synonyms: establishment of spindle orientation involved in meiotic cell cycle; meiotic spindle orientation; orienting of meiotic spindle
Parent terms: is a establishment of spindle orientation; is a establishment of meiotic spindle localization
